Relations of Homo sapiens ATP5MC1 in curated interaction databases, through Pathway Commons

ATP5MC1 interacts with ACTN2 (IntAct/BioGRID) [PMID 25910212]; ATP5F1C (BioGRID) [PMID 33961781]; ATP5PF (BioGRID) [PMID 33961781]; ATP6V0C (BioGRID) [PMID 33961781]; B4GALT3 (IntAct/BioGRID) [PMID 26186194, 28514442, 33961781]; BRINP2 (IntAct/BioGRID) [PMID 28514442, 33961781]; BTN3A2 (IntAct/BioGRID) [PMID 26186194, 28514442, 33961781]; DPP6 (BioGRID) [PMID 33961781]; FUT3 (IntAct/BioGRID) [PMID 28514442, 33961781]; GALNT10 (BioGRID) [PMID 33961781]; GP5 (BioGRID) [PMID 33961781]; GPR12 (BioGRID) [PMID 33961781]; GPR35 (BioGRID) [PMID 33961781]; GRIN2A (BioGRID) [PMID 33961781]; HPN (BioGRID) [PMID 33961781]; IFNGR2 (BioGRID) [PMID 33961781]; KLRK1 (BioGRID) [PMID 33961781]; LRFN4 (IntAct/BioGRID) [PMID 28514442, 33961781]; OCIAD1 (BioGRID) [PMID 29937147]; PILRB (BioGRID) [PMID 33961781]; POMK (IntAct/BioGRID) [PMID 26186194, 28514442, 33961781]; PTH2R (BioGRID) [PMID 33961781]; PTPN5 (BioGRID) [PMID 33961781]; STK32C (IntAct/BioGRID) [PMID 32707033]; TNFSF11 (IntAct/BioGRID) [PMID 26186194, 28514442, 33961781].
ATP5MC1 interacts with TRIM69 (IntAct/BioGRID) [PMID 21516116, 25416956, 31515488, 32296183]; UBQLN1 (BioGRID) [PMID 27345149]; VIPR1 (BioGRID) [PMID 33961781]; VPS4B (BioGRID) [PMID 33961781].
ATP5MC1 is in a complex with ATP5F1A (IntAct/CORUM) [PMID 12110673, 14681455, 25938092, 26297831]; ATP5F1B (IntAct/CORUM) [PMID 12110673, 14681455, 25938092, 26297831]; ATP5F1C (IntAct/CORUM) [PMID 12110673, 14681455, 25938092, 26297831]; ATP5F1D (IntAct/CORUM) [PMID 12110673, 14681455, 25938092, 26297831]; ATP5F1E (IntAct/CORUM) [PMID 12110673, 14681455, 25938092, 26297831]; ATP5F1EP2 (IntAct) [PMID 14681455, 25938092, 26297831]; ATP5IF1 (CORUM) [PMID 12110673]; ATP5MC2 (IntAct) [PMID 14681455, 25938092, 26297831]; ATP5MC3 (IntAct) [PMID 14681455, 25938092, 26297831]; ATP5ME (IntAct/CORUM) [PMID 12110673, 14681455, 25938092, 26297831]; ATP5MF (IntAct/CORUM) [PMID 12110673, 14681455, 25938092, 26297831]; ATP5MG (IntAct/CORUM) [PMID 12110673, 14681455, 25938092, 26297831]; ATP5MGL (IntAct) [PMID 14681455, 25938092, 26297831]; ATP5MJ (IntAct) [PMID 14681455, 25938092, 26297831]; ATP5MK (IntAct) [PMID 14681455, 25938092, 26297831]; ATP5PB (IntAct/CORUM) [PMID 12110673, 14681455, 25938092, 26297831]; ATP5PD (IntAct/CORUM) [PMID 12110673, 14681455, 25938092, 26297831]; ATP5PF (IntAct/CORUM) [PMID 12110673, 14681455, 25938092, 26297831]; ATP5PO (IntAct/CORUM) [PMID 12110673, 14681455, 25938092, 26297831]; MT-ATP6 (IntAct/CORUM) [PMID 12110673, 14681455, 25938092, 26297831]; MT-ATP8 (IntAct/CORUM) [PMID 12110673, 14681455, 25938092, 26297831].